Phenotype: abnormal neurotransmitter secretion
Species: Rattus norvegicus
Database: Rat Genome Database, Mammalian Phenotype annotations
Description: anomaly in the production or release of endogenous signaling molecules into a synaptic cleft; neurotransmitters are released on excitation from the axon terminal of a presynaptic neuron of the central or peripheral nervous system and travel across the synaptic cleft to either excite or inhibit the target cell
Identifier: MP:0005445
Synonyms: abnormal neurotransmitter release; abnormal synaptic release
Parent terms: is a abnormal synaptic transmission

Genes whose perturbation gives this phenotype (1):
- Grm2 (glutamate metabotropic receptor 2): PMID:28700935; PMID:30283001
